Organism: Dictyostelium discoideum
Source: Gene Ontology annotations
Aspect: molecular function
Evidence codes: IEA electronic annotation

Genes annotated directly (2):
- DDB_G0273031 (hypothetical protein): enables, IEA
- DDB_G0274043 (hypothetical protein): enables, IEA

GO term: cysteamine dioxygenase activity
Catalysis of the reaction: cysteamine + O2 = H+ + hypotaurine.
Identifier: GO:0047800
Parent terms: is a oxidoreductase activity, acting on single donors with incorporation of molecular oxygen, incorporation of two atoms of oxygen
